Organism: Homo sapiens
Source: Enrichr library Rummagene signatures
Set type: gene sets mined from supplementary tables of open-access papers
Resource: https://rummagene.com/

Labelled up (63):
ADRA2C, ARHGEF3, BIK, BMF, CADPS, CCN1, CD101, CDK15, CELSR3, COL13A1, COL16A1, COLGALT2, CXCL14, CYP1A1, DUSP8, EVI5L, EXPH5, FIBCD1, FOXP2, FRAS1, GABRG3, GFPT2, GLI3, GNAL, GOLGA7B,
GXYLT2, HAP1, HCN2, IGLON5, IL24, INKA2, JUN, KIF27, LMO2, MAP2, MCOLN3, MSRB2, NECTIN1, NKD1, NOXA1, OTUD7A, OTULINL, PDP1, PIK3R2, PLXNB1, RAG1, SBK1, SDC2, SLC1A3, SLC24A4,
SLC2A8, SLC9A3, SMAD3, SOCS2, SPACA9, TBC1D19, TMEM163, TMEM80, TMEM8B, TPRG1L, TTLL1, ZAP70, ZNRF3

Gene set: PMC4595011-pgen.1005555.s002.xlsx-COMMON UP In 30kb-Gene Name
Study: PMC4595011
